# rno-let-7a-2-3p

Organism: Rattus norvegicus
Source: miRDB v6.0
Method: targets predicted by MirTarget, scored from 50 to 100; a score above 80 is most likely real

Predicted targets, score 80 to 90 (74):
Abcc5, Adgrl2, Ak5, Ap4s1, Arl8a, Bbc3, Bbs2, Bmpr1a, Bsn, C5h1orf174, Cacna1d, Ccdc39, Ccn3, Cert1, Cimip2a, Cited2, Colec12, Cttnbp2, Cxcl10, Dab2ip, Dnajc10, Eif4enif1, Elavl1, Erg, Fam91a1,
Fbxl3, Fezf2, Fgf13, Gabbr2, Gabra5, Gng5, Gon7, Hectd2, Hivep1, Homer1, Ist1, Jmjd1c, M6pr, Map3k8, Marchf5, Nadk2, Nfkbia, Nr4a3, Nus1, Pak5, Psmg2, Rab14, Rasl11b, Rev3l, Rnaseh1,
Robo2, Rps6ka1, Sat1, Sccpdh, Scn1a, Serpinb2, Slc6a17, Snrnp200, Snrpb2, Socs5, Srsf4, Tbp, Tcf7l2, Tenm3, Tlk1, Tmem185a, Tmem248, Trhde, Trim2, Zcchc2, Zdhhc17, Zfp26, Zfp367, Zfyve9

Predicted targets, score 90 to 100 (40):
- Anp32b (acidic nuclear phosphoprotein 32 family member B)
- Anxa1 (annexin A1)
- Areg (amphiregulin)
- Arfgef1 (ARF guanine nucleotide exchange factor 1)
- Atl2 (atlastin GTPase 2)
- Atp5mk (ATP synthase membrane subunit K)
- Camta1 (calmodulin binding transcription activator 1)
- Cdh11 (cadherin 11)
- Chrd (chordin)
- Crebzf (CREB/ATF bZIP transcription factor)
- Cyp4b1 (cytochrome P450, family 4, subfamily b, polypeptide 1)
- Dctn2 (dynactin subunit 2)
- Dusp6 (dual specificity phosphatase 6)
- Ebf3 (EBF transcription factor 3)
- Faxc (failed axon connections homolog, metaxin like GST domain containing)
- Flrt1 (fibronectin leucine rich transmembrane protein 1)
- Gak (cyclin G associated kinase)
- Gas6 (growth arrest specific 6)
- Mbnl2 (muscleblind-like splicing regulator 2)
- Nedd4l (NEDD4 like E3 ubiquitin protein ligase)
- Pdzrn4 (PDZ domain containing RING finger 4)
- Pom121 (POM121 transmembrane nucleoporin)
- Psma5 (proteasome 20S subunit alpha 5)
- Rab5c (RAB5C, member RAS oncogene family)
- Rai1 (retinoic acid induced 1)
- Scfd1 (sec1 family domain containing 1)
- Slain2 (SLAIN motif family, member 2)
- Slc20a2 (solute carrier family 20 member 2)
- Slc30a7 (solute carrier family 30 member 7)
- Stag1 (STAG1 cohesin complex component)
- Syt4 (synaptotagmin 4)
- Tab2 (TGF-beta activated kinase 1/MAP3K7 binding protein 2)
- Tal1 (TAL bHLH transcription factor 1, erythroid differentiation factor)
- Tbc1d22b (TBC1 domain family, member 22B)
- Tdo2 (tryptophan 2,3-dioxygenase)
- Thap11 (THAP domain containing 11)
- Tmem165 (transmembrane protein 165)
- Vldlr (very low density lipoprotein receptor)
- Xpo4 (exportin 4)
- Zic2 (Zic family zinc finger 2)

Transcript models since retired from RefSeq, score 80 or more (1):
NM_001107095
